Organism: Homo sapiens
Source: ChEA3 tissue library, upper GI
Content: genes co-expressed with the factor in samples of this tissue

Co-expressed genes (300):
NCALD, GDPGP1, DPPA4, KLLN, NPM1P40, KLHL34, HEPACAM, PSG2, CTD-2062F14.2, KCNJ3, NABP1, LCMT2, PSMB9, SULT1A1, SDC3, RP11-217O12.1, RP11-325O24.5, PARD6B, LRTM1, FBXL18, GPM6A, CD47, PPM1N, MAFF, RP11-113I24.1,
AC006509.7, BROX, FAM107A, PRRG3, PDGFA, EFR3B, COL8A1, RP11-290O12.1, YIPF4, SLC2A4, CHST5, SRGAP2B, MTHFD2P1, SCAND2P, SCIN, CACNA1A, HNRNPA1P54, GPR85, BTBD9, RASA4, DCUN1D3, PCDHB1, CHST12, HS3ST3B1, RPGRIP1,
SINHCAFP3, SRSF6, ZNF397, RPS26P8, MYOG, GABBR2, RIC8B, RP11-93O17.2, DCD, ZNF26, RPS6P7, LRRC37A, ZNHIT1, HSPA4, TIMM50, AC109486.1, RP3-455H14.1, RAD54L2, ZNF414, AC004057.1, AC008914.1, PTEN, GTF2IP13, HMGN1P14, ZNF280B,
SYT14, MTND1P23, TTC39C, HS3ST1, FADS3, UBTFL9, TRIM41, L2HGDH, CRB1, RP11-179A10.2, PPARA, SHOX, DNAJB5P1, AC008810.1, AL135745.1, LMOD3, LRAT, ZNF268, RP4-569D19.5, MSR1, BCDIN3D, FGF23, BTBD7P1, ERCC4, APOOL,
ESRRB, PLEKHA3, LMO3, TRIM72, PLA2R1, MTND2P5, RP11-451G4.2, GBP1P1, CPEB1, PRCP, MIA2, SLC3A1, GCNT4, ITGAX, SLC60A2P1, RAB12, TPH1, RP11-154D6.2, ZSWIM1, SSH1, PLD5, CNNM2, USP8, LYPD4, CAMK2B,
RP11-229P13.2, PGBD4, GRIN2A, PLCE1, RP11-484L7.1, SLITRK2, EMP2, SCYL3, SLC30A7, PA2G4P1, RPS3AP46, WIPF3, USF1, PTGIR, ZNF70, TTC19, ARID3A, ZBTB20, EYA1, SOCS2, PCDHGA10, SRGAP1, SENP2, ZNF302, RIT1,
RAD52, GMFB, SAG, RP11-23J18.1, NEUROD2, BTN3A2, MIXL1, UGT2B11, RP5-994D16.11, MLLT3, WNT3, IFITM2, CDH6, NTNG1, ME2, TPRXL, BICC1, NR6A1, TMEM106B, AC131056.6, ARHGEF26, RGS16, ATP5F1A, STAG2, MT1L,
SLC13A5, RPL38P4, PPM1K, RP11-24B13.2, TULP4, ZNF557, EMX2, H3P6, GSTM3, BAP1, ADAM17, SPATA17, CCNI2, GJD2, OSBPL6, RP11-617J18.1, RP11-38O23.4, TRABD2A, AF111168.1, SENP5, ZNF426, REM1, MIX23, RP11-354K4.1, RDH11,
AC000367.1, RP11-368M16.7, FBXO33, RNF152, SPATA4, RNASEH2B, TTC7B, HTR3E, NFKBIA, SCUBE1, VSTM1, COX7B, ANK3, MYL6P1, RPSAP48, NEDD9, KARS1P3, ZNF83, SFI1, LRRC69, SUZ12P1, SENP7, RGS12, BMPR1B, TNFRSF13C,
FOXP1, WDR43, CARD8, TFDP2, LILRB4, RP11-22C8.1, CNKSR2, RP11-694O4.1, MACC1, ZNF7, MIMS1, OR4N2, PCNX2, BAG4, Z97634.3, PDK1, TRDN, MMAB, KCNJ15, NOG, FGF8, AL023875.1, SLC25A3P1, HTATSF1P1, TTPAL,
OR9Q1, TP53, SDAD1P2, AVL9, GIGYF1, AC007563.4, RP11-628J14.1, OPHN1, CTD-2045M21.1, C2CD3, TMTC3, ATAD3C, APOBEC3D, TMEM212, UBE2W, SPPL2A, GNRHR2, IREB2, RYR3, MRPS23, SMIM26, MTO1, ZNF688, RP11-359M6.2, RP11-301A5.2,
CDIN1, TTC39B, RP5-928E24.4, LILRB1, PIAS2, OR4C50P, SLX4IP, FGF12, RP13-93L13.2, ST3GAL2, TPTEP1, WDPCP, FBXO15, SIX3, IGHVII-30-43, AC018512.1, NKX3-1, PLA2G4C, NDUFS5P5, RILPL1, MINAR2, SLCO6A1, PAX5, KCNJ2, AC005255.6

Transcription factor: MSX1 (msh homeobox 1)
